Organism: Bos taurus
Source: Gene Ontology annotations
Aspect: molecular function
Evidence codes: IBA biological aspect of ancestor; IDA direct assay; IEA electronic annotation; IPI physical interaction; ISS sequence or structural similarity

Genes annotated directly (8):
- ARRB1 (arrestin beta 1): enables, IPI with CLTC PMID:19710023
- CLTA: enables, IBA; IEA
- CLTB: enables, IBA
- DNAJC6 (DnaJ heat shock protein family (Hsp40) member C6): enables, IPI with CLTC PMID:12732633; IDA PMID:8524399
- GPR107 (G protein-coupled receptor 107): enables, IBA
- LMBRD1 (LMBR1 domain containing 1): enables, ISS
- LRP1 (LDL receptor related protein 1): enables, IEA
- PICALM (phosphatidylinositol binding clathrin assembly protein): enables, IEA

GO term: clathrin heavy chain binding
Binding to a clathrin heavy chain.
Identifier: GO:0032050
Parent terms: is a clathrin binding
